Colon SW-480 BTO:0000038 SW SILAC HL-2
Homo sapiens, Enrichr library ProteomicsDB 2020

Set type: proteins with high abundance in a cell line or tissue by mass spectrometry
Resource: https://www.proteomicsdb.org/

Genes (328):
ABCB1 ABCC5 ACBD7 ACP6 ACTN4 ADAT1 ADAT2 ADISSP AFAP1L2 AHDC1 AIFM1 ANKRD54 ARHGAP39 ARHGEF35 ARL15 ASPSCR1 ATP12A ATP1A1 ATP7A BCL2L15 BCOR C1GALT1C1 C1orf116 C5orf24 CAB39L
CARD9 CARS2 CASZ1 CBFA2T2 CBX3 CCNL1 CD99L2 CDH13 CDK5RAP2 CENPB CHN1 CLDN1 CLEC3B CNNM3 CNPY4 COX19 CPEB4 CPSF4 CSNK1D CSNK1G3 CSPP1 CST7 CTNNB1 DCAF16 DCAF6
DCUN1D3 DDAH2 DFFB DHCR7 DHX35 DMD DNAH10 DOCK4 DOCK9 DPYSL2 DPYSL5 DYNLT3 DZIP3 EBAG9 EBP EEPD1 EFNB1 EFNB2 EIF2S1 EIF2S3 EIF4H ELAVL1 ENO3 EPC1 EPCAM
EPHA2 EPHB3 ESRP2 EVI5 EXPH5 FAR1 FBLL1 FCER1G FKBP1A FMN1 FRMD4A FUBP3 GALNT5 GCSH GLRX5 GNAI1 GNB2 GNG10 GNG4 GPC1 GPRC5C H1-0 H1-2 H1-4 H1-5
HIGD1A HJURP HOMER1 HPDL HSD17B10 HSP90AA5P IFNGR1 IFRD2 INTS15 IQSEC2 IRAK1 ITGB8 JUN KATNAL2 KBTBD2 KDM6A KHK KLF5 KRT13 KRT18 KRT23 KRT5 KRT80 LAD1 LARP6
LASP1 LATS1 LDLR LIN7C LMTK2 LPCAT3 LSS LTBR LUC7L2 LYST MACROD1 MACROH2A1 MACROH2A2 MANSC1 MAPK1 MAPK1IP1L MAPRE1 MB21D2 MCM10 MED25 METTL2B MGAT5 MLST8 MMAB MMACHC
MORC2 MPDZ MSLN MST1R MTPN MUS81 MVK MYG1 MYO1D NAXD NBR1 NDEL1 NDFIP1 NDFIP2 NFAT5 NFATC2IP NFU1 NKAP NOP56 NPC1 NSFL1C NTMT1 NUBP1 NUP43 OBSL1
OSBP OSBPL3 OSBPL7 OTUD6B OXR1 PAFAH1B1 PALD1 PARP2 PCNA PCNT PDAP1 PDZD8 PEX19 PFDN1 PGD PHB1 PHF12 PHF21A PHF6 PLCD3 PLXNA2 POLI POLR1H POM121C POU2F1
PPFIA1 PPFIA3 PPFIBP1 PPP1CA PPP1CB PPP1R14B PREB PRKAR1B PSEN1 PSMF1 PTMS PTP4A1 PTTG1IP RAB20 RAB22A RAB28 RAB39A RAB6A RABEP1 RAC1 RANBP10 RBBP7 RBP1 RBSN REPIN1
REST RGL2 RHOB RNF121 RNF149 RNF7 RPL11 RPL12 RPL22 RPL30 RPL31 RPRD1B RPS14 RPS27A RPS28 RPS8 RRP1B RTKN RUVBL2 S100A4 SARNP SBF2 SELENOI SENP6 SERINC1
SERINC3 SF3B5 SGK3 SHPK SHPRH SIK2 SLC12A7 SLC1A5 SLC25A22 SLC2A1 SLC2A3 SLC38A2 SLC4A2 SLC7A5 SLCO4A1 SNU13 SNX13 SNX14 SORBS1 SORBS2 SPINT2 SPRYD3 SPTBN2 SQSTM1 SREBF2
SRPK2 SRSF11 SRSF3 SRSF8 STARD13 STEAP1 STX3 SUDS3 SYT1 TAF9 TBX3 TCP11L1 TGFBR2 TLE3 TMEM106B TMEM41B TMEM59 TMPO TMT1B TNFRSF10A TNFRSF10B TNFRSF12A TNRC18 TNRC6C TNS3
TOX4 TP53 TPCN1 TPPP3 TRERF1 TRIM29 TRIM47 TRIO TRMT112 TRMT13 TRMT61A TRMT61B TTC21B TUBB2B TXNL4B UBE2V1 UBL4A UGGT2 USP40 WDFY2 WDR74 WFS1 YPEL5 ZBTB2 ZDHHC20
ZMIZ2 ZNF280C ZNRF2
